AEBP2 (AE binding protein 2)
Homo sapiens, ChEA3 tissue library, endocrine glands

Content: genes co-expressed with the factor in samples of this tissue

Co-expressed genes (300):
NFYB, TSPYL3, VGLL4, RSPH3, APPBP2, HSD17B8, ACADSB, TAPT1, RPL7P8, HLCS, ZDHHC19, MTCO1P42, DCAF11, FBXO31, SAYSD1, TUBA4B, RASIP1, MYL12AP1, PNMA8B, STAMBP, ATF7IP2, TBC1D20, RP11-864N7.2, PCDHGA3, MAPK1IP1L,
HOXC4, RP11-193H5.7, FABP7, TBC1D25, PCED1A, CEP104, LRRIQ3, SAP30L, TMEM131, BLOC1S5, LRRN2, RFNG, AC000089.3, RPL7P32, WDR70, ZC4H2, PHF7, SELENOM, SPRN, MTND4P26, RASA4CP, NAA16, ZNF148, HERC3, PJA1,
MTHFD1P1, MTCO1P15, AC007318.5, DHRS4L1, MTCO1P18, NFYC, HTT, KLHL9, RPL7AP26, PCDHGB8P, ZNF516, RPS10P2, MAP3K2, PHIP, SS18, UQCC4, NPR2, ADRA1D, SATB1, FUNDC2P2, RPL3P5, THA1P, OSR1, AP000344.4, NLRP2B,
DCAF17, CFC1, CFC1B, IGLV3-15, PIGY, SMAD4, TTC12, C2orf78, ZCCHC14, AC073264.10, CHRM5, RP11-455B2.9, PRXL2B, RP11-361M4.1, HMGB1P10, AC005722.4, SIAH3, LTA4H, TBX18, SPIN1, RP11-1023L17.2, BTF3P2, RPSAP11, GABRG2, HSPD1P2,
VRTN, OR5BK1P, TREX2, MUC2, PCMTD1, SLC25A30, USP2, MED10, MTND1P15, CMIP, SERBP1P5, SLC13A3, SNTG2, HIBADH, TMEM229B, DDHD2, ZNF594, XKRX, RP11-546B8.1, SPDYE12, NDUFA5, MKKS, FRG1JP, TRAPPC9, ARL5A,
TRIP11, HDAC11, ACP1, ARHGAP18, TMEM79, AC009133.22, HNRNPA1P26, PDCL, ERCC3, KMT2D, CENPP, VIPAS39, WBP1L, RPL36P18, CCDC8, SECISBP2L, CCDC60, PRKAB2, SLC7A9, GRSF1, PMPCB, MRTFB, WNT4, RNF40, MZF1,
MAP2K4, KDSR, ABCD3, CFAP107, CHID1, ABCC2, DLGAP3, MPC1, STAM2, CCDC6, LMBRD2, SPDYE15, UBR3, PCGF5, MINDY3, BCL2L12, ELP5, CYFIP2, ARL1, BRK1, SCAF11, HIPK1, PTMAP4, KAT6B, DDI2,
NEK1, TWNK, APPL1, H3C9P, FRG1HP, ARHGAP35, RPRD1A, EPS15, LRRC38, EML2, SARAF, WIPI2, BCOR, PRP4K, ROR2, PCIF1, LRRC19, SCP2, SLC2A10, ZNF717, ZC3H15, ZDHHC3, ARB2A, BBX, TRPM1,
RP11-347C12.1, AGAP14P, PAFAH1B1, ITGA8, AKAP11, PTMAP5, PHF21B, HRH4, ZNF770, ZNF764, ZNF671, PRKAR1A, LRRC42, CEP15, FCHO2, NOS2P3, KAT2B, AGA, MTND4P16, POM121C, JAM3, RP11-174O3.1, ABCA10, PNOC, RAB10,
SPDYE11, RHOT1, IGIP, MTMR4, RNF38, ATRN, SLC25A10, DICER1, PHF21A, HTR7, MRM3, CLCN3P1, CELA2B, AZI2, ARL14EP, HAUS4, WASF3, RNF111, WWC3, RP11-500M8.7, CTDSP2, KIAA1958, BOLA1, COG5, GOLPH3,
STKLD1, RASA4DP, PABPC1P11, ELMOD2, BORCS7, TSPYL1, STOML2, TLK2, MRPL2, PIK3CA, ZNF704, IQSEC2, DYNC2I1, SERINC1, SEC63P1, PCYOX1, ISCA2, FAM3A, TMEM170B, PHC3, EVI5, SNRNP27, BRPF3, RPS16P9, FAM117B,
IQSEC1, TAB3, BARX2, MRPS12, PCMTD2, NCOA2, MECP2, TUSC2, CHDH, FAM8A1, PWWP2B, UFSP2, TASOR, SRBD1, MTX3, UBL4A, ANKRD13A, CSPG4P13, SIRT5, ARGFXP2, CREBBP, FARS2, COA5, CBR4, RMDN1
